Organism: Schizosaccharomyces pombe
Source: Gene Ontology annotations
Aspect: biological process
Evidence codes: IDA direct assay

Genes annotated directly (1):
- rng3 (UCS-domain protein Rng3): involved in, IDA PMID:15504913

GO term: actin-myosin filament sliding
The sliding movement of actin thin filaments and myosin thick filaments past each other.
Identifier: GO:0033275
Parent terms: is a actin-mediated cell contraction
